Organism: Rattus norvegicus
Source: Gene Ontology annotations
Aspect: biological process
Evidence codes: IBA biological aspect of ancestor; IDA direct assay; IEA electronic annotation; IMP mutant phenotype; ISO sequence orthology; ISS sequence or structural similarity

Genes annotated directly (8):
- Fkbp4 (FKBP prolyl isomerase 4): involved in, IMP PMID:17435176
- Stmn1 (stathmin 1): acts upstream of or within, ISO
- Eml2 (EMAP like 2): involved in, ISS; ISO
- Inpp5j (inositol polyphosphate-5-phosphatase J): involved in, IMP PMID:16280363; IBA
- Map2 (microtubule-associated protein 2): involved in, IMP (occurs in sensory neuron of dorsal root ganglion) PMID:28426968
- Sgk1 (serum/glucocorticoid regulated kinase 1): involved in, IDA PMID:16982696
- Capzb (capping actin protein of muscle Z-line subunit beta): acts upstream of or within, ISO
- Stmn2 (stathmin 2): involved in, ISS; ISO

Genes annotated directly: involved in, ISO (7):
- Dyrk1a (dual specificity tyrosine phosphorylation regulated kinase 1A)
- Mapre1 (microtubule-associated protein, RP/EB family, member 1)
- Tubb3 (tubulin, beta 3 class III)
- Tubb4a (tubulin, beta 4A class IVa)
- Tubb4b (tubulin, beta 4B class IVb)
- Tubb5 (tubulin, beta 5 class I)
- Tubb6 (tubulin, beta 6 class V)

Genes annotated directly: involved in, IEA; ISO (4):
Cdh5, Clip3, Snca, Tbcd

Further genes annotated to more specific terms (1):
Arhgef7

GO term: negative regulation of microtubule polymerization
Any process that stops, prevents, or reduces the frequency, rate or extent of microtubule polymerization.
Identifier: GO:0031115
Synonyms: down regulation of microtubule polymerization; down-regulation of microtubule polymerization; downregulation of microtubule polymerization
Parent terms: is a negative regulation of microtubule polymerization or depolymerization; is a regulation of microtubule polymerization; is a negative regulation of protein polymerization; is a negative regulation of supramolecular fiber organization
Regulates: negatively regulates microtubule polymerization
Child terms with annotated genes: negative regulation of microtubule nucleation (1)
